# cytoplasmic side of membrane

Organism: Drosophila melanogaster
Source: Gene Ontology annotations
Aspect: cellular component
Evidence codes: ISS sequence or structural similarity

The leaflet of a membrane that faces the cytoplasm, including any protein embedded in, attached to, or peripherally associated with it.

Genes annotated directly (1):
- CG30273 (uncharacterized protein): located in, ISS

Further genes annotated to more specific terms (92):
Abl Alg1 Alg13 Alg2 Arl8 armi ave baz Blos1 Blos2 BORCS5 BORCS6 BORCS7 CG10681 CG10939 CG14644 CG14736 CG17760 CG30054 CG31358 CG32590 CG3434 CG4250 CG43324 Clbn
cnk cno cos cta daed Ddrgk1 Dhit ex exp FER fu Galphaf Galphai Galphao Galphaq Galphas Gasz Gbeta13F Gbeta5 Gbeta76C Ggamma1 Ggamma30A gish Gprk2 Herc4
Hex-A Hex-C Hex-t1 Hex-t2 hop kibra kmr l(2)gd1 Lkb1 mbc Mer Moe Myd88 pcs Pdk1 Pli Rab35 reb Rgk1 Rgk2 Rgk3 Rop RpS26 shrb Snapin
Sos Spp SppL Stacl Stat92E sty sws Tgt THADA Traf6 trio tub Use1 Vinc wek wkd zuc

Identifier: GO:0098562
Parent terms: is a side of membrane
Child terms with annotated genes: cytoplasmic side of plasma membrane (60); cytoplasmic side of endosome membrane (1); cytoplasmic side of mitochondrial outer membrane (11); cytoplasmic side of Golgi membrane (1); cytoplasmic side of endoplasmic reticulum membrane (10); cytoplasmic side of lysosomal membrane (9)
